galactose import across plasma membrane
Schizosaccharomyces pombe, Gene Ontology annotations

The directed movement of galactose from outside of a cell, across the plasma membrane and into the cytosol.

Identifier: GO:0140425
Parent terms: is a galactose transmembrane transport; is a hexose import across plasma membrane
Aspect: biological process
Evidence codes: EXP inferred from experiment

Genes annotated directly (1):
- ght2 (plasma membrane glucose/fructose:proton symporter Ght2): involved in, EXP PMID:23254763
